microRNA set: GO0050871 positive regulation of b cell activation
Species: Rattus norvegicus
Database: miEAA, miRWalk GO mature

microRNAs (1):
rno-miR-21-5p
